Organism: Danio rerio
Source: Alliance of Genome Resources curated wild-type expression (part 2 of 4)
Aspect: zebrafish anatomy
Further genes annotated only to more specific terms: 888

Genes expressed here, continued:
- exoc6: (Segmentation:14-19 somites, RNA in situ)
- ext1a: (Pharyngula:Prim-5, RNA in situ) PMID:15614771; (Segmentation:10-13 somites, RNA in situ) PMID:15614771; 1 more
- ezrb: (Pharyngula:Prim-25, RNA in situ); (Segmentation:26+ somites, RNA in situ); 3 more
- fabp3: (Segmentation:14-19 somites, RNA in situ) PMID:17480210; (Pharyngula:Prim-5, RNA in situ) PMID:17480210
- fabp4a: (Hatching:Long-pec, RNA in situ) PMID:17480210; (Pharyngula:Prim-5, RNA in situ) PMID:19366995; 6 more
- fabp7a: (Segmentation:14-19 somites, RNA in situ); (Segmentation:14-19 somites, RNA in situ) PMID:21061380
- fam43a: (Segmentation:14-19 somites, RNA in situ)
- fam49al: (Pharyngula:Prim-5, RNA in situ); (Segmentation:20-25 somites, RNA in situ); 1 more
- farsa: (Pharyngula:Prim-5, RNA in situ) PMID:34872004; (Hatching:Long-pec, RNA in situ) PMID:34872004; 2 more
- fbrsl1: (Segmentation:14-19 somites, RNA in situ) PMID:28626003
- fbxo7: (Adult, immunohistochemistry) PMID:23133663
- fen1: (Hatching:Long-pec, RNA in situ); (Pharyngula:Prim-25, RNA in situ); 2 more
- fezf2 (FEZ family zinc finger 2): (Pharyngula:Prim-5, RNA in situ) PMID:21471212; (Pharyngula:Prim-5, RNA in situ) PMID:16549779; 5 more
- fgd4a: (Segmentation:26+ somites, RNA in situ); (Segmentation:20-25 somites, RNA in situ); 1 more
- fgf13a: (Pharyngula:Prim-15, RNA in situ); (Segmentation:20-25 somites, RNA in situ); 4 more
- fgf16: (Segmentation:14-19 somites, RNA in situ) PMID:25357195; (Pharyngula:Prim-5, RNA in situ) PMID:25357195; 1 more
- fgf17: (Segmentation:14-19 somites, RNA in situ); (Segmentation:14-19 somites, RNA in situ) PMID:19562753
- fgf22: (Segmentation:14-19 somites, RNA in situ) PMID:37783119; (Segmentation:20-25 somites, RNA in situ) PMID:37783119
- fgf3: (Pharyngula:Prim-15, RNA in situ) PMID:16481349; (Pharyngula:Prim-15, RNA in situ) PMID:18498112; 2 more
- fgf8a: (Segmentation:20-25 somites, RNA in situ); (Segmentation:20-25 somites, RNA in situ) PMID:16961592; 28 more
- fgfr1a: (Pharyngula:Prim-15, RNA in situ); (Pharyngula:Prim-5, RNA in situ) PMID:19733072; 1 more
- fgfr1b: (Pharyngula:Prim-5, RNA in situ) PMID:23850987; (Segmentation:20-25 somites, RNA in situ) PMID:19733072; 5 more
- fgfr2: (Segmentation:20-25 somites, RNA in situ); (Segmentation:26+ somites, RNA in situ); 6 more
- fgfr3: (Segmentation:10-13 somites, RNA in situ) PMID:32641982; (Hatching:Long-pec, RNA in situ) PMID:23850987; 14 more
- fgfr4: (Pharyngula:Prim-25, RNA in situ) PMID:23850987; (Pharyngula:Prim-5, RNA in situ) PMID:14516681; 1 more
- fgfrl1a: (Pharyngula:Prim-15, RNA in situ); (Segmentation:26+ somites, RNA in situ); 6 more
- fign: (Hatching:Long-pec, RNA in situ); (Segmentation:20-25 somites, RNA in situ); 5 more
- fkbp1ab: (Segmentation:26+ somites, RNA in situ); (Pharyngula:Prim-25, RNA in situ); 3 more
- flot1a: (Segmentation:26+ somites, RNA in situ) PMID:15690489; (Segmentation:20-25 somites, RNA in situ) PMID:15690489
- flrt2: (Pharyngula:Prim-25, RNA in situ); (Hatching:Long-pec, RNA in situ); 2 more
- flrt3: (Pharyngula:Prim-25, RNA in situ); (Pharyngula:High-pec, RNA in situ); 5 more
- fmn2b: (Hatching:Long-pec, RNA in situ) PMID:34193512; (Larval:Day 4, RNA in situ) PMID:34193512; 1 more
- fmoda: (Segmentation:14-19 somites, RNA in situ)
- fmr1: (Adult, immunohistochemistry) PMID:15818485
- fosab: (Adult, immunohistochemistry) PMID:42418038; (Hatching:Long-pec, RNA in situ); 4 more
- foxa1: (Segmentation:14-19 somites, RNA in situ); (Pharyngula:Prim-5, RNA in situ); 8 more
- foxa2 (forkhead box A2): (Segmentation:26+ somites, RNA in situ) PMID:22609552; (Pharyngula:Prim-5, RNA in situ) PMID:7946344; 1 more
- foxb1a: (Segmentation:26+ somites, RNA in situ); (Hatching:Long-pec, RNA in situ) PMID:20860823; 8 more
- foxb1b (forkhead box B1b): (Segmentation:10-13 somites, RNA in situ) PMID:9683740; (Segmentation:14-19 somites, RNA in situ); 1 more
- foxd1: (Hatching:Long-pec, RNA in situ); (Pharyngula:Prim-25, RNA in situ); 6 more
- foxd2: (Segmentation:10-13 somites, RNA in situ) PMID:9683740
- foxg1a (forkhead box G1a): (Segmentation:10-13 somites, RNA in situ) PMID:33811086
- foxh1: (Segmentation:14-19 somites, RNA in situ)
- foxj1b: (Segmentation:14-19 somites, RNA in situ) PMID:18956329; (Pharyngula:Prim-5, RNA in situ) PMID:18956329
- foxn4: (Adult, RNA in situ) PMID:15464224
- foxo3a: (Hatching:Long-pec, RNA in situ) PMID:20674670
- foxp2: (Hatching:Long-pec, RNA in situ) PMID:16028276; (Larval:Protruding-mouth, RNA in situ) PMID:16028276; 1 more
- foxp4 (forkhead box P4): (Pharyngula:Prim-5, RNA in situ)
- frem3: (Segmentation:14-19 somites, RNA in situ)
- fryb: (Hatching:Long-pec, RNA in situ); (Pharyngula:Prim-25, RNA in situ); 6 more
- fscn1a: (Pharyngula:Prim-15, RNA in situ); (Pharyngula:Prim-25, RNA in situ)
- fsta: (Hatching:Long-pec, RNA in situ); (Pharyngula:Prim-25, RNA in situ); 7 more
- fstl1b: (Pharyngula:Prim-5, RNA in situ) PMID:18055165
- fundc1: (Pharyngula:Prim-5, RNA in situ); (Segmentation:26+ somites, RNA in situ); 1 more
- fzd3b: (Segmentation:14-19 somites, RNA in situ) PMID:23349976; (Pharyngula:Prim-15, RNA in situ) PMID:23349976
- fzd7a: (Segmentation:14-19 somites, RNA in situ)
- fzd7b: (Segmentation:26+ somites, RNA in situ); (Pharyngula:Prim-5, RNA in situ); 1 more
- fzd8b: (Segmentation:14-19 somites, RNA in situ)
- gabbr1b (gamma-aminobutyric acid type B receptor subunit 1b): (Adult, RT-PCR) PMID:27453477
- gabbr2: (Adult, RT-PCR) PMID:27453477
- gabra1: (Adult, RT-PCR) PMID:27453477
- gabra2a: (Adult, RT-PCR) PMID:27453477
- gabra2b: (Adult, RT-PCR) PMID:27453477
- gabra3: (Adult, RT-PCR) PMID:27453477
- gabra4: (Adult, RT-PCR) PMID:27453477; (Pharyngula:Prim-25, RNA in situ); 1 more
- gabra5: (Adult, RT-PCR) PMID:27453477
- gabrb2a: (Adult, RT-PCR) PMID:27453477
- gabrd: (Adult, RT-PCR) PMID:27453477
- gabrg2: (Adult, RT-PCR) PMID:27453477
- gabrr1: (Adult, RT-PCR) PMID:27453477
- gabrr2a: (Adult, RT-PCR) PMID:27453477
- gabrz: (Adult, RT-PCR) PMID:27453477
- gad1b: (Segmentation:26+ somites, RNA in situ); (Larval:Protruding-mouth, RNA in situ) PMID:32197942; 12 more
- gad2 (glutamate decarboxylase 2): (Adult, RT-PCR) PMID:27453477
- galnt17: (Larval:Protruding-mouth, RNA in situ) PMID:25026003; (Hatching:Long-pec, RNA in situ) PMID:25026003; 1 more
- gap43: (Pharyngula:Prim-5, RNA in situ); (Segmentation:14-19 somites, RNA in situ); 7 more
- gapdhs (glyceraldehyde-3-phosphate dehydrogenase, spermatogenic): (Hatching:Long-pec, RNA in situ); (Segmentation:26+ somites, RNA in situ); 5 more
- gars1: (Larval:Day 4, RNA in situ) PMID:34872004; (Hatching:Long-pec, RNA in situ) PMID:34872004; 2 more
- gas6: (Hatching:Long-pec, RNA in situ); (Pharyngula:High-pec, RNA in situ)
- gata2a: (Segmentation:14-19 somites, RNA in situ) PMID:27892483
- gbx1: (Pharyngula:High-pec, RNA in situ); (Hatching:Long-pec, RNA in situ)
- gbx2: (Segmentation:20-25 somites, RNA in situ); (Segmentation:14-19 somites, RNA in situ)
- gch1: (Larval:Day 5, immunohistochemistry) PMID:34876467; (Hatching:Long-pec, RNA in situ) PMID:34876467
- gdf6a: (Segmentation:14-19 somites, RNA in situ) PMID:7734395
- gfap: (Pharyngula:Prim-15, RNA in situ); (Hatching:Long-pec, RNA in situ) PMID:18053265; 1 more
- gfi1ab: (Adult, RNA in situ) PMID:19646228
- gfod1: (Pharyngula:Prim-5, RNA in situ) PMID:32197942; (Adult, RNA in situ) PMID:32197942; 6 more
- gfod2: (Pharyngula:Prim-25, RNA in situ) PMID:32197942; (Adult, RNA in situ) PMID:32197942; 2 more
- gfra1a: (Hatching:Long-pec, RNA in situ) PMID:14660438
- gfra2a: (Hatching:Long-pec, RNA in situ) PMID:14660438
- gigyf2 (GRB10 interacting GYF protein 2): (Hatching:Long-pec, RNA in situ) PMID:20060621; (Pharyngula:Prim-5, RNA in situ) PMID:20060621
- gja1b: (Larval:Day 5, RNA in situ) PMID:15895415
- gli1: (Hatching:Long-pec, RNA in situ) PMID:27488927; (Hatching:Long-pec, RNA in situ); 3 more
- gli2a: (Pharyngula:Prim-5, RNA in situ) PMID:15614761; (Hatching:Long-pec, RNA in situ) PMID:15614761; 3 more
- gli2b: (Hatching:Long-pec, RNA in situ) PMID:15614761
- gli3: (Pharyngula:High-pec, RNA in situ) PMID:15617692
- gmnn: (Hatching:Long-pec, RNA in situ); (Pharyngula:High-pec, RNA in situ)
- gnai2a: (Segmentation:26+ somites, RNA in situ); (Segmentation:20-25 somites, RNA in situ); 1 more
- gnb3a: (Segmentation:26+ somites, RNA in situ); (Pharyngula:Prim-15, RNA in situ); 3 more
- gng2: (Larval:Day 5, RNA in situ)
- gngt1: (Hatching:Long-pec, RNA in situ) PMID:17306630; (Hatching:Pec-fin, RNA in situ) PMID:17306630; 2 more
- gpc1a: (Pharyngula:Prim-5, RNA in situ) PMID:24244720; (Segmentation:20-25 somites, RNA in situ) PMID:24244720
- gpc1b: (Pharyngula:High-pec, RNA in situ); (Pharyngula:Prim-25, RNA in situ); 2 more
- gper1: (Pharyngula:Prim-5, RNA in situ) PMID:23583372; (Pharyngula:Prim-25, RNA in situ) PMID:23583372
- gpm6aa (glycoprotein M6Aa): (Larval:Days 21-29, RNA in situ) PMID:16289898
- gpm6ab: (Larval:Days 21-29, RNA in situ) PMID:16289898
- gpm6ba: (Larval:Days 21-29, RNA in situ) PMID:16289898
- gpm6bb: (Larval:Days 21-29, RNA in situ) PMID:16289898
- gpr161b: (Larval:Protruding-mouth, RNA in situ) PMID:18755178; (Hatching:Long-pec, RNA in situ) PMID:18755178
- gpr22a: (Pharyngula:Prim-15, RNA in situ); (Pharyngula:Prim-25, RNA in situ); 3 more
- greb1: (Segmentation:26+ somites, RNA in situ); (Segmentation:20-25 somites, RNA in situ); 1 more
- gria4b: (Pharyngula:High-pec, RNA in situ); (Hatching:Long-pec, RNA in situ)
- grin1a: (Adult, RT-PCR) PMID:17258920
- grin1b: (Adult, RT-PCR) PMID:17258920
- grm6b: (Pharyngula:Prim-15, RNA in situ); (Segmentation:20-25 somites, RNA in situ); 4 more
- gsc (goosecoid): (Pharyngula:Prim-25, RNA in situ); (Segmentation:20-25 somites, RNA in situ); 6 more
- gsdmeb: (Segmentation:26+ somites, RNA in situ) PMID:14736743
- gstm.1: (Pharyngula:Prim-5, RNA in situ); (Segmentation:20-25 somites, RNA in situ); 1 more
- gsx1: (Pharyngula:Prim-5, RNA in situ) PMID:36184733; (Pharyngula:Prim-15, RNA in situ) PMID:15533825; 3 more
- gsx2: (Segmentation:14-19 somites, RNA in situ) PMID:36184733; (Pharyngula:Prim-15, RNA in situ) PMID:36184733; 1 more
- gucy1a1: (Segmentation:20-25 somites, RNA in situ); (Segmentation:26+ somites, RNA in situ); 1 more
- hcrt: (Larval:Day 5, immunohistochemistry) PMID:17182791; (Hatching:Long-pec, RNA in situ) PMID:18799544
- hcrtr2: (Hatching:Long-pec, RNA in situ) PMID:17182791
- hdac4: (Pharyngula:High-pec, RNA in situ); (Hatching:Long-pec, RNA in situ)
- hdac8: (Pharyngula:Prim-5, RNA in situ) PMID:30239720
- her12: (Segmentation:26+ somites, RNA in situ); (Pharyngula:Prim-5, RNA in situ); 1 more
- her15.1: (Adult, RNA in situ) PMID:19646228
- her4.1: (Segmentation:26+ somites, RNA in situ) PMID:17331493; (Segmentation:10-13 somites, RNA in situ) PMID:25179866
- her4.2: (Segmentation:20-25 somites, RNA in situ); (Pharyngula:Prim-15, RNA in situ); 4 more
- her4.5: (Segmentation:20-25 somites, RNA in situ); (Pharyngula:Prim-15, RNA in situ); 6 more
- her8a: (Segmentation:20-25 somites, RNA in situ); (Pharyngula:Prim-5, RNA in situ); 1 more
- hes1: (Segmentation:14-19 somites, RNA in situ) PMID:40228713; (Segmentation:14-19 somites, RNA in situ); 11 more
- hey2: (Segmentation:26+ somites, RNA in situ); (Segmentation:20-25 somites, RNA in situ); 5 more
- hif1an: (Segmentation:14-19 somites, RNA in situ)
- hk1: (Segmentation:20-25 somites, RNA in situ); (Segmentation:26+ somites, RNA in situ); 1 more
- hmga2: (Segmentation:14-19 somites, RNA in situ)
- hmgb1a: (Pharyngula:Prim-5, immunohistochemistry) PMID:21527633
- hmx3a: (Segmentation:26+ somites, RNA in situ); (Hatching:Long-pec, RNA in situ); 6 more
- hnrnpaba: (Larval:Protruding-mouth, RNA in situ)
- homer1b: (Pharyngula:Prim-25, RNA in situ); (Segmentation:20-25 somites, RNA in situ); 3 more
- homeza: (Pharyngula:Prim-25, RNA in situ) PMID:38850245; (Segmentation:14-19 somites, RNA in situ)
- hpca: (Segmentation:26+ somites, RNA in situ); (Pharyngula:Prim-5, RNA in situ); 1 more
- hrh1: (Larval:Day 5, RNA in situ) PMID:37474883; (Larval:Days 7-13, RNA in situ) PMID:37474883
- hrh3: (Larval:Protruding-mouth, RNA in situ) PMID:29044927
- hs6st1a: (Pharyngula:Prim-15, RNA in situ) PMID:16009360
- hsbp1a (heat shock factor binding protein 1a): (Segmentation:26+ somites, RNA in situ); (Hatching:Long-pec, RNA in situ); 5 more
- hspa12b (heat shock protein family A (Hsp70) member 12B): (Segmentation:10-13 somites, RNA in situ) PMID:16968741; (Pharyngula:Prim-5, RNA in situ) PMID:16968741; 1 more
- hspb1 (heat shock protein family B (small) member 1): (Segmentation:14-19 somites, RNA in situ); (Pharyngula:Prim-15, RNA in situ); 1 more
- iars1: (Hatching:Long-pec, RNA in situ) PMID:34872004; (Larval:Protruding-mouth, RNA in situ) PMID:34872004; 1 more
- icn: (Hatching:Long-pec, RNA-seq) PMID:41650465
- id1 (inhibitor of DNA binding 1, HLH protein): (Pharyngula:Prim-5, RNA in situ)
- id2a: (Pharyngula:Prim-25, RNA in situ); (Pharyngula:High-pec, RNA in situ); 6 more
- id3: (Segmentation:20-25 somites, RNA in situ); (Segmentation:26+ somites, RNA in situ); 7 more
- id4: (Segmentation:20-25 somites, RNA in situ); (Pharyngula:High-pec, RNA in situ); 6 more
- idh1: (Segmentation:26+ somites, RNA in situ); (Pharyngula:Prim-25, RNA in situ); 3 more
- igdcc3: (Segmentation:20-25 somites, RNA in situ); (Segmentation:14-19 somites, RNA in situ); 2 more
- igdcc4: (Pharyngula:Prim-15, RNA in situ); (Pharyngula:Prim-25, RNA in situ)
- igfals: (Larval:Protruding-mouth, RNA in situ) PMID:32828812; (Hatching:Long-pec, RNA in situ) PMID:32828812
- igfbp1a: (Segmentation:14-19 somites, RNA in situ)
- igfbp3: (Segmentation:14-19 somites, RNA in situ)
- igsf21a: (Segmentation:26+ somites, RNA in situ); (Pharyngula:Prim-5, RNA in situ); 3 more
- ihhb: (Pharyngula:Prim-5, RNA in situ) PMID:25557621
- ikzf5: (Larval:Protruding-mouth, RNA in situ) PMID:23499657
- il17rd: (Pharyngula:Prim-15, RNA in situ); (Hatching:Long-pec, RNA in situ); 5 more
- im:7136562: (Larval:Day 5, RNA in situ)
- im:7137180: (Pharyngula:High-pec, RNA in situ); (Hatching:Long-pec, RNA in situ)
- im:7140001: (Hatching:Long-pec, RNA in situ); (Pharyngula:High-pec, RNA in situ)
- im:7140566: (Pharyngula:Prim-15, RNA in situ); (Segmentation:14-19 somites, RNA in situ); 3 more
- im:7141661: (Hatching:Long-pec, RNA in situ); (Segmentation:26+ somites, RNA in situ); 5 more
- im:7142667: (Segmentation:14-19 somites, RNA in situ)
- im:7142834: (Segmentation:26+ somites, RNA in situ); (Pharyngula:Prim-5, RNA in situ); 5 more
- im:7142877: (Segmentation:26+ somites, RNA in situ); (Segmentation:20-25 somites, RNA in situ); 1 more
- im:7147630: (Pharyngula:Prim-25, RNA in situ); (Segmentation:26+ somites, RNA in situ); 5 more
- im:7148532: (Pharyngula:High-pec, RNA in situ); (Hatching:Long-pec, RNA in situ)
- im:7149055: (Segmentation:14-19 somites, RNA in situ)
- im:7151712 (im:7151712): (Pharyngula:Prim-15, RNA in situ); (Pharyngula:Prim-25, RNA in situ); 3 more
- im:7155668 (im:7155668): (Pharyngula:Prim-15, RNA in situ); (Pharyngula:Prim-25, RNA in situ)
- im:7158978: (Pharyngula:Prim-15, RNA in situ); (Pharyngula:Prim-25, RNA in situ)
- im:7159004: (Segmentation:20-25 somites, RNA in situ); (Pharyngula:Prim-5, RNA in situ); 3 more
- im:7159538: (Pharyngula:Prim-5, RNA in situ); (Segmentation:26+ somites, RNA in situ); 5 more
- im:7159607: (Segmentation:14-19 somites, RNA in situ); (Pharyngula:Prim-5, RNA in situ); 4 more
- im:7160065: (Pharyngula:Prim-15, RNA in situ); (Segmentation:20-25 somites, RNA in situ); 3 more
- im:7160566: (Pharyngula:Prim-25, RNA in situ); (Pharyngula:Prim-5, RNA in situ); 3 more
- inaa: (Pharyngula:Prim-5, RNA in situ) PMID:24533123
- inka1a: (Pharyngula:Prim-25, RNA in situ); (Pharyngula:Prim-25, RNA in situ) PMID:17314132; 6 more
- insm1a: (Pharyngula:Prim-5, RNA in situ) PMID:16487754; (Segmentation:10-13 somites, RNA in situ) PMID:16487754
- insm1b: (Pharyngula:Prim-5, RNA in situ) PMID:16487754; (Segmentation:10-13 somites, RNA in situ) PMID:16487754
- irf2bp2a (interferon regulatory factor 2 binding protein 2a): (Segmentation:26+ somites, RNA in situ); (Pharyngula:Prim-5, RNA in situ); 2 more
- irf2bp2b: (Pharyngula:Prim-5, RNA in situ); (Segmentation:20-25 somites, RNA in situ); 1 more
- irx1a: (Pharyngula:Prim-5, RNA in situ) PMID:16217788; (Segmentation:26+ somites, RNA in situ) PMID:15497138; 2 more
- irx1b: (Segmentation:20-25 somites, RNA in situ) PMID:16611693; (Segmentation:20-25 somites, RNA in situ) PMID:16217788; 4 more
- irx2a: (Segmentation:20-25 somites, RNA in situ) PMID:16611693; (Segmentation:14-19 somites, RNA in situ) PMID:16217788; 2 more
- irx3a: (Hatching:Long-pec, RNA in situ) PMID:16217788; (Pharyngula:Prim-5, RNA in situ) PMID:16217788; 5 more
- irx3b: (Hatching:Long-pec, RNA in situ) PMID:16217788; (Pharyngula:Prim-5, RNA in situ) PMID:16217788; 1 more
- irx4a: (Hatching:Long-pec, RNA in situ) PMID:16217788
- irx4b: (Segmentation:14-19 somites, RNA in situ) PMID:16217788
- irx5a: (Pharyngula:Prim-25, RNA in situ); (Pharyngula:High-pec, RNA in situ); 6 more
- irx5b: (Segmentation:14-19 somites, RNA in situ) PMID:16217788; (Hatching:Long-pec, RNA in situ) PMID:16217788; 1 more
- irx6a: (Pharyngula:High-pec, RNA in situ); (Hatching:Long-pec, RNA in situ); 6 more
- irx7: (Pharyngula:Prim-25, RNA in situ); (Pharyngula:Prim-15, RNA in situ)
- isl1a: (Segmentation:20-25 somites, RNA in situ); (Pharyngula:Prim-15, RNA in situ) PMID:36497160; 10 more
- itga11a: (Hatching:Long-pec, RNA in situ); (Pharyngula:High-pec, RNA in situ)
- itga3b: (Pharyngula:Prim-5, RNA in situ); (Pharyngula:Prim-15, RNA in situ); 3 more
- jag2b: (Segmentation:26+ somites, RNA in situ); (Pharyngula:High-pec, RNA in situ); 8 more
- junba: (Pharyngula:Prim-25, RNA in situ); (Larval:Day 5, RNA in situ); 1 more
- junbb: (Pharyngula:High-pec, RNA in situ); (Hatching:Long-pec, RNA in situ); 1 more
- katnal1: (Segmentation:14-19 somites, RNA in situ)
- katnb1: (Pharyngula:Prim-5, RNA in situ) PMID:25521378; (Pharyngula:Prim-25, RNA in situ) PMID:25521378
- kbtbd8 (kelch repeat and BTB domain containing 8): (Segmentation:14-19 somites, RNA in situ)
- kcnb1: (Larval:Day 6, immunohistochemistry) PMID:40332468
- kcnip1b: (Pharyngula:Prim-25, RNA in situ); (Pharyngula:Prim-15, RNA in situ); 2 more
- kcnip3a: (Pharyngula:Prim-5, RNA in situ); (Segmentation:26+ somites, RNA in situ); 1 more
- kcnip3b: (Pharyngula:Prim-15, RNA in situ); (Pharyngula:Prim-25, RNA in situ); 3 more
- kcnj11l (potassium inwardly rectifying channel subfamily J member 11, like): (Pharyngula:High-pec, RNA in situ) PMID:16317080
- kctd12.1: (Hatching:Long-pec, RNA in situ); (Larval:Protruding-mouth, RNA in situ) PMID:39753129; 2 more
- kdm5bb: (Segmentation:20-25 somites, RNA in situ); (Pharyngula:Prim-5, RNA in situ); 1 more
- khdrbs1a: (Larval:Protruding-mouth, RNA in situ); (Hatching:Long-pec, RNA in situ); 2 more
- khdrbs1b (KH RNA binding domain containing, signal transduction associated 1b): (Hatching:Long-pec, RNA in situ); (Pharyngula:Prim-15, RNA in situ); 2 more
- khdrbs3: (Pharyngula:Prim-5, RNA in situ) PMID:29354154
- kif15: (Pharyngula:Prim-25, RNA in situ) PMID:25250533; (Segmentation:10-13 somites, RNA in situ) PMID:25250533; 3 more
- kif5aa: (Pharyngula:Prim-5, RNA in situ) PMID:23684767
- kif5ab: (Pharyngula:Prim-5, RNA in situ) PMID:23684767
- kif5c: (Pharyngula:Prim-5, RNA in situ) PMID:23684767
- kirrel2: (Hatching:Long-pec, RNA in situ); (Segmentation:10-13 somites, RNA in situ) PMID:17529975; 8 more
- kiss1: (Adult, RT-PCR) PMID:18509165
- kiss1ra: (Adult, RT-PCR) PMID:18509165
- kiss1rb: (Adult, RT-PCR) PMID:18509165
- kitb: (Segmentation:20-25 somites, RNA in situ); (Pharyngula:Prim-25, RNA in situ); 3 more
- klc4: (Hatching:Long-pec, RNA in situ) PMID:36222498; (Pharyngula:Prim-5, RNA in situ) PMID:36222498
- klf7a: (Larval:Protruding-mouth, RNA in situ) PMID:21061380; (Hatching:Long-pec, RNA in situ) PMID:21061380
- kmt2a: (Hatching:Long-pec, RNA in situ) PMID:25284327; (Larval:Protruding-mouth, RNA in situ) PMID:25284327
- l1cama: (Hatching:Long-pec, RNA in situ); (Pharyngula:High-pec, RNA in situ); 5 more
- l1camb: (Pharyngula:Prim-15, RNA in situ) PMID:21073867
- lama5: (Pharyngula:Prim-25, RNA in situ); (Hatching:Long-pec, RNA in situ); 5 more
- lamb2 (laminin subunit beta 2): (Pharyngula:Prim-5, RNA in situ) PMID:19736328
- lars1b: (Pharyngula:Prim-15, RNA in situ); (Pharyngula:Prim-25, RNA in situ)
- ldha: (Hatching:Long-pec, RNA in situ); (Pharyngula:High-pec, RNA in situ)
- ldlra: (Adult, RNA in situ) PMID:39551948
- ldlrap1a: (Segmentation:20-25 somites, RNA in situ); (Segmentation:26+ somites, RNA in situ); 2 more
- ldlrb: (Adult, RNA in situ) PMID:39551948
- lef1: (Pharyngula:Prim-5, RNA in situ) PMID:18358464; (Pharyngula:Prim-5, RNA in situ) PMID:18950487; 4 more
- lfng (LFNG O-fucosylpeptide 3-beta-N-acetylglucosaminyltransferase): (Segmentation:14-19 somites, RNA in situ)
- lft1: (Segmentation:14-19 somites, RNA in situ) PMID:12702646; (Segmentation:26+ somites, RNA in situ); 26 more
- lft2: (Segmentation:14-19 somites, RNA in situ)
- lgi1a: (Segmentation:20-25 somites, RNA in situ) PMID:16014869; (Hatching:Long-pec, RNA in situ) PMID:16014869
- lgi1b: (Pharyngula:Prim-5, RNA in situ) PMID:16014869
- lgmn: (Pharyngula:Prim-25, RNA in situ); (Pharyngula:Prim-15, RNA in situ)
- lgr6: (Pharyngula:Prim-5, RNA in situ) PMID:21570488; (Segmentation:20-25 somites, RNA in situ) PMID:21570488
- lhx1a: (Segmentation:14-19 somites, RNA in situ) PMID:9264264; (Segmentation:20-25 somites, RNA in situ) PMID:9264264; 3 more
- lhx1b (LIM homeobox 1b): (Pharyngula:Prim-5, RNA in situ) PMID:9264264
- lhx2b: (Pharyngula:Prim-5, RNA in situ) PMID:21471212; (Pharyngula:Prim-15, RNA in situ) PMID:16436624; 3 more
- lhx5: (Segmentation:10-13 somites, RNA in situ) PMID:12091300; (Pharyngula:Prim-5, RNA in situ) PMID:22728160; 3 more
- lhx6a (LIM homeobox 6a): (Hatching:Long-pec, RNA in situ) PMID:25520628
- lhx8a: (Pharyngula:Prim-15, RNA in situ); (Segmentation:20-25 somites, RNA in situ); 5 more
- lhx9: (Larval:Day 4, RNA in situ) PMID:33579692; (Pharyngula:Prim-25, RNA in situ) PMID:33579692; 7 more
- lima1a: (Hatching:Long-pec, RNA in situ); (Pharyngula:High-pec, RNA in situ)
- limk2: (Hatching:Long-pec, RNA in situ) PMID:17300993
- lin28ab: (Pharyngula:Prim-25, RNA in situ); (Pharyngula:Prim-5, RNA in situ); 3 more
- lin7a: (Hatching:Long-pec, RNA in situ); (Pharyngula:Prim-25, RNA in situ); 2 more
- lingo1a: (Segmentation:20-25 somites, RNA in situ); (Pharyngula:Prim-25, RNA in situ); 3 more
- lingo1b: (Pharyngula:Prim-5, RNA in situ); (Segmentation:20-25 somites, RNA in situ); 1 more
- lingo3a: (Pharyngula:High-pec, RNA in situ); (Hatching:Long-pec, RNA in situ); 2 more
- lipg: (Pharyngula:Prim-25, RNA in situ); (Segmentation:20-25 somites, RNA in situ); 3 more
- lman1: (Pharyngula:Prim-5, RNA in situ); (Segmentation:20-25 somites, RNA in situ); 2 more
- lmo1: (Pharyngula:Prim-25, RNA in situ); (Hatching:Long-pec, RNA in situ); 6 more
- lmo3: (Segmentation:14-19 somites, RNA in situ)
- lmo4a: (Pharyngula:Prim-15, RNA in situ); (Pharyngula:Prim-25, RNA in situ)
- lmo4b: (Segmentation:14-19 somites, RNA in situ); (Pharyngula:Prim-15, RNA in situ); 1 more
- lmo7a: (Hatching:Long-pec, RNA in situ) PMID:19035355
- lmx1a: (Larval:Protruding-mouth, RNA in situ) PMID:23942840; (Hatching:Long-pec, RNA in situ) PMID:23942840
- lmx1al: (Hatching:Long-pec, RNA in situ) PMID:23942840; (Larval:Protruding-mouth, RNA in situ) PMID:23942840
- lmx1ba (LIM homeobox transcription factor 1, beta a): (Larval:Protruding-mouth, RNA in situ) PMID:23942840; (Larval:Day 4, RNA in situ) PMID:18053265; 10 more
- lmx1bb: (Pharyngula:Prim-25, RNA in situ) PMID:19500562; (Larval:Protruding-mouth, RNA in situ) PMID:23942840; 9 more
- loxa: (Hatching:Long-pec, RNA in situ) PMID:18467084
- loxl2b: (Hatching:Long-pec, RNA in situ); (Pharyngula:High-pec, RNA in situ)
- lratd1: (Pharyngula:Prim-25, RNA in situ); (Pharyngula:Prim-15, RNA in situ)
- lrfn2a (leucine rich repeat and fibronectin type III domain containing 2a): (Pharyngula:Prim-25, RNA in situ); (Pharyngula:Prim-15, RNA in situ)
- lrfn5a: (Hatching:Long-pec, RNA in situ); (Pharyngula:High-pec, RNA in situ); 5 more
- lrig1: (Segmentation:20-25 somites, RNA in situ) PMID:33925390
- lrp2a: (Pharyngula:Prim-25, RNA in situ) PMID:21455927; (Larval:Day 4, RNA in situ) PMID:21455927; 2 more
- lrp5: (Hatching:Long-pec, RNA in situ) PMID:19801552; (Hatching:Long-pec, RNA in situ) PMID:26121341; 1 more
- lrp8: (Pharyngula:Prim-5, RNA in situ) PMID:22364494
- lrrc23: (Pharyngula:Prim-5, RNA in situ); (Segmentation:20-25 somites, RNA in situ); 1 more
- lrrc3: (Hatching:Long-pec, RNA in situ); (Pharyngula:Prim-5, RNA in situ); 6 more
- lrrc38a: (Segmentation:20-25 somites, RNA in situ); (Pharyngula:Prim-5, RNA in situ); 1 more
- lrrc4ba: (Segmentation:26+ somites, RNA in situ); (Pharyngula:High-pec, RNA in situ); 5 more
- lrrc4cb: (Segmentation:26+ somites, RNA in situ); (Pharyngula:Prim-5, RNA in situ); 5 more
- lrrk2: (Hatching:Long-pec, immunohistochemistry) PMID:27265751
- lrrn3a (leucine rich repeat neuronal 3a): (Pharyngula:Prim-25, RNA in situ); (Segmentation:26+ somites, RNA in situ); 3 more
- lrrtm1: (Pharyngula:High-pec, RNA in situ); (Hatching:Long-pec, RNA in situ); 6 more
- lrrtm2: (Pharyngula:Prim-5, RNA in situ); (Segmentation:14-19 somites, RNA in situ); 2 more
- lrrtm4l2: (Segmentation:26+ somites, RNA in situ); (Segmentation:20-25 somites, RNA in situ); 1 more
- map9: (Segmentation:20-25 somites, RNA in situ); (Pharyngula:Prim-5, RNA in situ); 1 more
- mapk1: (Segmentation:26+ somites, RNA in situ); (Segmentation:20-25 somites, RNA in situ); 5 more
- mapk12a: (Hatching:Long-pec, RNA in situ) PMID:16774848; (Pharyngula:Prim-5, RNA in situ) PMID:16774848
- mapk14a: (Pharyngula:High-pec, RNA in situ) PMID:16774848; (Pharyngula:Prim-5, RNA in situ) PMID:16774848
- mapk15: (Hatching:Long-pec, RNA in situ) PMID:16774848; (Pharyngula:Prim-5, RNA in situ) PMID:16774848
- mapk3: (Pharyngula:Prim-5, RNA in situ) PMID:16774848; (Hatching:Long-pec, RNA in situ) PMID:16774848
- mapk6: (Hatching:Long-pec, RNA in situ) PMID:16774848
- mapk7: (Hatching:Long-pec, RNA in situ) PMID:16774848; (Pharyngula:Prim-5, RNA in situ) PMID:16774848; 1 more
- mapk8b: (Pharyngula:Prim-5, RNA in situ) PMID:16774848
- mapta: (Pharyngula:Prim-5, RNA in situ) PMID:19584432
- maptb (microtubule-associated protein tau b): (Segmentation:14-19 somites, RNA in situ) PMID:19584432
- marchf5: (Pharyngula:Prim-5, RNA in situ) PMID:31910335
- mars1: (Larval:Day 4, RNA in situ) PMID:34872004; (Pharyngula:Prim-5, RNA in situ) PMID:34872004; 2 more
- masp1: (Larval:Protruding-mouth, RNA in situ) PMID:28258200
- mb: (Hatching:Long-pec, RNA in situ) PMID:19378255
- mbip: (Pharyngula:Prim-15, RNA in situ); (Segmentation:14-19 somites, RNA in situ); 4 more
- mbnl2 (muscleblind-like splicing regulator 2): (Pharyngula:Prim-5, RNA in situ)
- mcama (melanoma cell adhesion molecule a): (Pharyngula:Prim-5, RNA in situ); (Segmentation:26+ somites, RNA in situ); 5 more
- mcm4: (Pharyngula:High-pec, RNA in situ); (Hatching:Long-pec, RNA in situ); 2 more
- mcoln1b (mucolipin TRP cation channel 1b): (Larval:Protruding-mouth, RNA in situ) PMID:23585356; (Pharyngula:Prim-25, RNA in situ) PMID:23585356; 1 more
- mdka: (Segmentation:14-19 somites, RNA in situ) PMID:12743018

Structure: diencephalon
The more posterior and ventral of two forebrain neuromeres, the other being the telencephalon; major derivatives are the eye cups, the brain pretectal region, the thalamus, hypothalamus, and epithalamus (including the habenula and epiphysis).
Identifier: ZFA:0000101
Parent terms: is a anatomical entity; is a multi-tissue structure; part of forebrain
Child terms with annotated genes: hypothalamus (619); hypophysis (248); optic stalk (94); third ventricle (62); synencephalon (72); diencephalic white matter (142); pretectum (113); preoptic area (246); epithalamus (811); caudal tuberculum (252); floor plate diencephalic region (11); thalamus (333); roof plate diencephalic region (4); diencephalic nucleus (263); diencephalic efferent neurons to the lateral line (1); ventro-rostral cluster (29)
